locomotory exploration behavior
Sus scrofa, Gene Ontology annotations

The specific movement from place to place of an organism in response to a novel environment.

Identifier: GO:0035641
Parent terms: is a locomotory behavior; is a exploration behavior
Aspect: biological process
Evidence codes: IEA electronic annotation

Genes annotated directly: involved in, IEA (4):
- DRD4 (dopamine receptor D4)
- LRRK2 (leucine rich repeat kinase 2)
- APOE (apolipoprotein E)
- CRBN (cereblon)
